Treacher Collins syndrome 4
Homo sapiens, GenCC gene-disease validity submissions

Identifier: MONDO:0030067

Genes (1):
- POLR1B (RNA polymerase I subunit B): limited (autosomal dominant, Ambry Genetics); moderate (autosomal dominant, ClinGen) PMID:31649276 PMID:34012383; strong (autosomal dominant, Labcorp Genetics (formerly Invitae)) PMID:31649276; strong (autosomal dominant, PanelApp Australia) PMID:31649276
